iModulon: NDH-1 iModulon
Species: Escherichia coli K-12 MG1655
Database: iModulonDB, dataset modulome
Regulator: NarL+ArcA+IHF+Fnr+Fis+ryhB
Function: NADH:ubiquinone oxidoreductase I: electron transfer from NADH to quinone pool, proton electrochemical gradient generation for aerobic and anaerobic respiration
Category: Energy Metabolism
Overlap with the known regulon: precision 93%, recall 100%
Method: independent component analysis of an RNA expression compendium
Expression variance explained: 0.21%

Member genes:
- nuoE (b2285): NADH:quinone oxidoreductase subunit E [Energy production and conversion]
- sucC (b0728): succinyl-CoA synthetase subunit beta [Nucleotide transport and metabolism]
- nuoN (b2276): NADH:quinone oxidoreductase subunit N [Energy production and conversion]
- nuoM (b2277): NADH:quinone oxidoreductase subunit M [Energy production and conversion]
- nuoL (b2278): NADH:quinone oxidoreductase subunit L [Energy production and conversion]
- nuoK (b2279): NADH:quinone oxidoreductase subunit K [Energy production and conversion]
- nuoJ (b2280): NADH:quinone oxidoreductase subunit J [Energy production and conversion]
- nuoI (b2281): NADH:quinone oxidoreductase subunit I [Energy production and conversion]
- nuoH (b2282): NADH:quinone oxidoreductase subunit H [Energy production and conversion]
- nuoG (b2283): NADH:quinone oxidoreductase subunit G [Energy production and conversion]
- nuoF (b2284): NADH:quinone oxidoreductase subunit F [Energy production and conversion]
- nuoC (b2286): NADH:quinone oxidoreductase subunit CD [Energy production and conversion]
- nuoB (b2287): NADH:quinone oxidoreductase subunit B [Energy production and conversion]
- nuoA (b2288): NADH:quinone oxidoreductase subunit A [Energy production and conversion]
